# mannose-6-phosphate isomerase activity

Organism: Gallus gallus
Source: Gene Ontology annotations
Aspect: molecular function
Evidence codes: IBA biological aspect of ancestor; IEA electronic annotation

Catalysis of the reaction: D-mannose 6-phosphate = D-fructose 6-phosphate.

Genes annotated directly (1):
- MPI (mannose phosphate isomerase): enables, IEA; IBA

Identifier: GO:0004476
Parent terms: is a intramolecular oxidoreductase activity, interconverting aldoses and ketoses
